# FANK1-AS1

Organism: Homo sapiens
Source: Enrichr library lncHUB lncRNA Co-Expression
Set type: genes whose expression correlates most with the named gene across public RNA-seq samples
Resource: https://amp.pharm.mssm.edu/lnchub/

Genes (100):
ZDHHC21, ZNF717, POU5F2, SPDYE16, ANKRD36B, ZNF518A, BIRC6, MAK, WDR74, ZNF891, DGKH, ZNF493, SPDYE5, CLHC1, MAP3K2, GJA9, TULP4, CFAP54, OCLM, TAS2R19, ANKRD61, ZNF283, RBM12B, ASH1L, ZNF814,
KIF27, TAS2R30, ZNF124, INTU, GPR52, TAS2R4, USP34, VPS13B, IQCJ, MBD5, SLC9C1, RO60, DNAH14, HAPSTR1, ZBTB37, ANKAR, TVP23C, INO80D, TYW5, DNAH7, UBN2, FAM227A, SPDYE1, RGPD6, ZNF451,
TAS2R31, ANKRD26, TAS2R50, CPLANE1, ANKRD30A, PHC3, GDAP2, SPATA31G1, KIAA0825, GCNT7, BRWD1, RC3H1, KCNRG, OR13G1, TAS2R13, CCDC7, C6orf163, MYSM1, ZBED6, OR14A2, KMT2C, ANKRD36C, ZNF460, SPATA12, USP45,
ZNF678, ZNF805, PBOV1, RGPD5, NOTCH2NLA, NEBL, ADAM20, SFT2D2, ZNF782, WDPCP, TAS2R46, OR1L6, SHPRH, DSPP, SPICE1, ULK4, TAS2R3, ZNF587B, ZNF91, ATAD2B, ALMS1, OR14K1, ANKRD36, AGO3, ATXN1
